PMC9388621-41598 2022 17111 MOESM5 ESM.xlsx-UP Uniqueacute M1-symbol
Homo sapiens, Enrichr library Rummagene signatures

Study: PMC9388621
Set type: gene sets mined from supplementary tables of open-access papers
Resource: https://rummagene.com/

Labelled up (60):
ABCF2, ABCF2-H2BK1, AGL, APRT, ASPM, B3GLCT, BIRC5, CCNYL1, CCNYL2, CCNYL3, CDKN3, COL8A1, DDX3X, DESI2, DGAT1, DNAAF11, DUSP18, E2F8, ENY2, ESCO2, EXTL3, FADS2, FCGR3A, FCGR3B, HSPBP1,
IGSF3, ISG20L2, KLHL11, KNL1, LAGE3, LRRC45, MCM2, MCMBP, MTRF1, NAA50, NCAPH, NDC80, NPM1, NREP, NUSAP1, NUTF2, PA2G4, PILRB, PKMYT1, PNO1, PRMT3, PSRC1, PTPRR, S100A5, SEPHS1,
SHCBP1, SLC35E3, SSRP1, STK10, STK39, TOP2A, TPD52, TPM3, TPX2, ZYG11B
